Disease: acute porphyria
Species: Homo sapiens
Database: Alliance of Genome Resources disease annotations
Description: A porphyria that has symptom abdominal pain, has symptom neuropathy, has symptom autonomic instability and has symptom psychosis.
Identifier: DOID:3133
Synonyms: acute porphyrias; hepatic porphyria
Parent terms: is a porphyria
Child terms with annotated genes: hereditary coproporphyria (1); erythropoietic protoporphyria (6); porphyria cutanea tarda (6); acute intermittent porphyria (2); variegate porphyria (1); hepatoerythropoietic porphyria (1)
Evidence codes: IAGP association of genotype and phenotype; IEA electronic annotation

Associated genes (2):
- ALAD (aminolevulinate dehydratase): implicated, IAGP
- G6PD (glucose-6-phosphate dehydrogenase): marker via orthology, IEA based on G6pd (Rno)

Further genes annotated to more specific terms (14):
- CPOX (coproporphyrinogen oxidase)
- UROD (uroporphyrinogen decarboxylase)
- ALAS1 (5'-aminolevulinate synthase 1)
- CYP1A1 (cytochrome P450 family 1 subfamily A member 1)
- HFE (homeostatic iron regulator)
- CLPX (caseinolytic mitochondrial matrix peptidase chaperone subunit X)
- PPOX (protoporphyrinogen oxidase)
- CYP1A2 (cytochrome P450 family 1 subfamily A member 2)
- GSTM1 (glutathione S-transferase mu 1)
- UROS (uroporphyrinogen III synthase)
- ABCG2 (ATP binding cassette subfamily G member 2 (JR blood group))
- ALAS2 (5'-aminolevulinate synthase 2)
- HMBS (hydroxymethylbilane synthase)
- FECH (ferrochelatase)
